pulpitis
Homo sapiens, Rat Genome Database disease ontology annotations

A dental pulp disease characterized by inflammation.

Identifier: DOID:11121
Synonyms: endodontic inflammation; endodontic inflammations; pulpitides
Parent terms: is a dental pulp disease
Evidence codes: ISO sequence orthology

Genes annotated directly (3):
- IFNG (interferon gamma): ISO PMID:12017181
- IL1R1 (interleukin 1 receptor type 1): ISO PMID:19732182
- TLR4 (toll like receptor 4): ISO PMID:24267924
